# eye development

Organism: Xenopus tropicalis
Source: Gene Ontology annotations
Aspect: biological process
Evidence codes: IBA biological aspect of ancestor; IEA electronic annotation; IGI genetic interaction; ISS sequence or structural similarity

The process whose specific outcome is the progression of the eye over time, from its formation to the mature structure. The eye is the organ of sight.

Genes annotated directly (6):
- tet3 (tet methylcytosine dioxygenase 3): acts upstream of or within, IGI with UniProtKB:A0A1L8GSA2, UniProtKB:K9JHZ4 PMID:23217707
- mab21l1 (mab-21-like 1): acts upstream of or within, IEA
- nemp1 (nuclear envelope integral membrane protein 1): acts upstream of or within, ISS
- mab21l2 (mab-21-like 2): acts upstream of or within, ISS; IEA
- pwwp2b (PWWP domain containing 2B): acts upstream of or within, IEA
- pwwp2a (PWWP domain containing 2A): acts upstream of or within, IEA

Genes annotated directly: involved in, IBA (7):
pbx2 pbx3 meis2 six3 six6 meis1 nyap2

Further genes annotated to more specific terms (118):
agtpbp1, angptl7, atoh7, bcor, bfsp1, celsr2, cep290, cldn19, cnga3, crx, cryaa, cryba1, cryba1.2, cryba2, cryba4, crybb1, crybb2, crybb3, crybg3, cryga, cryga.2, cryga.3, cryga.4, cryga.5, cryga.6,
cryga.7, crygbl.2, crygdl, crygdl.11, crygdl.12, crygdl.13, crygdl.14, crygdl.15, crygdl.16, crygdl.17, crygdl.19, crygdl.2, crygdl.22, crygdl.23, crygdl.24, crygdl.25, crygdl.27, crygdl.28, crygdl.29, crygdl.30, crygdl.31, crygdl.32, crygdl.33, crygdl.35, crygdl.37,
crygdl.4, crygdl.40, crygdl.43, crygdl.44, crygdl.45, crygdl.48, crygdl.5, crygdl.7, crygdl.9, crygdl2.2, crygn, dcx, dll1, dzank1, fzd4, hes4, ift122, lama1, LOC100490478, LOC100490647, LOC100490813, LOC100490987, LOC100492272, LOC101730653, LOC101731166,
LOC101731459, LOC101731560, LOC101731848, LOC108644466, LOC116406455, LOC116406474, LOC116406504, LOC116412008, LOC116412112, LOC116412113, LOC116412118, LOC116412119, mfap2, mfap5, neurod4, nhs, nkd1, notch4, pax6, pax6l, pde6a, pde6b, phactr4, poc5, ppp2r3a,
prom1, prox1, rd3, rdh13, reep6, rp1l1, rpgrip1, rpgrip1l, rs1, saxo6, shroom2, sox11, sox12, sox4, tdrd7, unc45b, ush1c, xirp1

Identifier: GO:0001654
Parent terms: is a sensory organ development; part of visual system development
Child terms with annotated genes: camera-type eye development (107); eye morphogenesis (27)
